# nuclear polyadenylation-dependent CUT catabolic process

Organism: Danio rerio
Source: Gene Ontology annotations
Aspect: biological process
Evidence codes: IBA biological aspect of ancestor

The chemical reactions and pathways occurring in the nucleus and resulting in the breakdown of a cryptic unstable transcript (CUT), initiated by the enzymatic addition of a sequence of adenylyl residues (polyadenylation) at the 3' end the target CUT.

Genes annotated directly (2):
- exosc10 (exosome component 10): involved in, IBA
- zcchc7 (zinc finger, CCHC domain containing 7): involved in, IBA

Identifier: GO:0071039
Parent terms: is a nuclear RNA surveillance; is a CUT catabolic process
